Organism: Mus musculus
Source: miEAA, NPInter mature

microRNAs (3):
- mmu-miR-181b-5p
- mmu-miR-181d-5p
- mmu-miR-433-3p

microRNA set: NONMMUG012969
